# regulation of cardiac muscle cell membrane potential

Organism: Rattus norvegicus
Source: Gene Ontology annotations
Aspect: biological process
Evidence codes: IBA biological aspect of ancestor; IDA direct assay; IEA electronic annotation; ISO sequence orthology

Any process that modulates the establishment or extent of a membrane potential in a cardiac muscle cell (a cardiomyocyte). A membrane potential is the electric potential existing across any membrane arising from charges in the membrane itself and from the charges present in the media on either side of the membrane.

Genes annotated directly (8):
- Atp1a3 (ATPase Na+/K+ transporting subunit alpha 3): involved in, ISO
- Ank2 (ankyrin 2): acts upstream of or within, ISO
- Ehd3 (EH-domain containing 3): acts upstream of or within, ISO
- Atp2a2 (ATPase sarcoplasmic/endoplasmic reticulum Ca2+ transporting 2): involved in, IDA PMID:9851937; ISO
- Trdn (triadin): involved in, IBA; ISO
- Fxyd1 (FXYD domain-containing ion transport regulator 1): involved in, ISO
- Slc8b1 (solute carrier family 8 member B1): involved in, IEA; ISO
- Agrn (agrin): involved in, ISO

Identifier: GO:0086036
Parent terms: is a regulation of membrane potential
